# positive regulation of B cell activation

Organism: Mus musculus
Source: miEAA, miRPathDB GO Biological process mature

microRNAs (1):
mmu-miR-3078-5p
